Organism: Gallus gallus
Source: miRDB v6.0
Method: targets predicted by MirTarget, scored from 50 to 100; a score above 80 is most likely real

Predicted targets, score 80 to 90 (26):
UNC5D, TMEM117, BICD2, KIF23, ZFHX4, SLC22A23, GPR141, CGGBP1, BTF3L4, MON2, BMP6, TAF5, CBS, GPR17, ZNF384, FRYL, VKORC1L1, MAT2L, INPP4A, CAB39L, OXCT1, TRAF3, CZIB, PIP5K1C, ACBD5,
ADNP

Predicted targets, score 90 to 100 (9):
ARID4B LCT HEBP1 SH3GLB1 TMEM18 CNTD1 PAIP1 DDX3X DLAT

Transcript models since retired from RefSeq, score 80 or more (21):
- XM_015296484
- XM_015275651
- XM_004943913
- XM_004938482
- XM_004935478
- XM_004938480
- XM_015299763
- XM_015289831
- XM_015277773
- XM_004938488
- XM_015287818
- XM_015277780
- XM_015297802
- XM_015275640
- XM_015287823
- XM_015299628
- XM_004938489
- XM_003642995
- XM_015281364
- XM_015279837
- XM_004947264

microRNA: gga-miR-100-3p
